# 500 genes down-regulated by SARS-CoV-2 in Calu-3 cells from GSE148729

Organism: Homo sapiens
Source: Enrichr library COVID-19 Related Gene Sets 2021
Set type: gene sets from coronavirus studies: infection signatures, host interactors and screen hits
Resource: https://maayanlab.cloud/covid19/

Genes (483):
ABCC4, ABCD3, ABHD2, ACAA2, ACACA, ACAT2, ACO1, ACP6, ACSF2, ADAM22, AGO1, AHNAK, AHNAK2, AIF1L, AK4, AKR1B10, AKR1C3, ALCAM, ALDH3A2, ALDH7A1, ANKS6, ANP32A, ANP32E, ANXA13, ANXA4,
ANXA5, ANXA9, AP2M1, APLP2, APPL2, ARHGAP11A, ARHGDIB, ARHGEF9, ARL6IP1, ARL6IP5, ARPC5, ARPIN, ARRB2, ARSD, ASAH1, ASPM, ATP1A1, ATP5PB, ATP9A, ATRAID, AURKA, BCAS1, BICC1, BIRC5, BLTP2,
BMPR1B, BNIP3L, BRI3BP, BUB1B, C5, CACNG4, CAPN2, CAPN5, CAPS, CAPZB, CARHSP1, CAT, CAV1, CBX5, CBX6, CCDC167, CCDC18, CCDC191, CCDC34, CCDC85C, CCNB1, CCNB2, CD109, CD24, CD46,
CD59, CD99L2, CDC25C, CDCA3, CDCA7, CDKN3, CENPA, CENPE, CENPF, CENPI, CERK, CFI, CFTR, CHMP3, CHP1, CHST9, CIT, CLDN10, CMBL, CMTM4, CMTM6, COA3, COMMD9, COPG2, COPS9,
COX11, CPD, CREBL2, CRIP2, CRYZ, CTDSPL, CTNND2, CTSD, CTSH, CXXC5, CYB5A, CYFIP2, CYP24A1, CYP51A1, DARS2, DBI, DCAF11, DEPDC1, DEPDC1B, DHCR24, DHCR7, DHFR, DHRS7, DHX40, DMAC1,
DMBX1, DNAJC22, DNM1, DPYSL2, DPYSL3, DSC3, DSEL, DTYMK, DYNC2H1, E2F8, EBP, ECH1, EEF1A1, EFHC1, EID1, EMP2, ERI3, ERLIN2, ERMP1, ETFB, EXPH5, FAABTP, FADS1, FAM149A, FAM168A,
FARP1, FDFT1, FDPS, FGFR3, G6PD, GALM, GALNT1, GALNT10, GALNT12, GET1, GGCT, GGH, GJB1, GLO1, GM2A, GNG12, GNPAT, GNPNAT1, GOLIM4, GPC4, GPD1L, GPI, GPR160, GPR161, GPSM2,
H2AZ1, H2AZ2, HACD2, HACD3, HADH, HAVCR1, HDLBP, HFE, HGD, HGSNAT, HLTF, HMGB1, HMGB3, HMGCR, HMGN3, HMMR, HNMT, HNRNPR, HOGA1, HOMER2, HS2ST1, HSD17B2, HTATSF1, IARS2, ICMT,
IDH1, IDH2, IDI1, IFNAR1, IFT122, IFT80, IKBIP, INSIG1, IQGAP3, ITGAV, ITGB1, ITGB6, ITM2A, KCNC4, KCNMB4, KIF12, KIF14, KIF15, KIF1C, KIF20A, KIF4A, KLC4, KLHDC7A, KLK6, KNSTRN,
KPNA2, LAMTOR5, LASP1, LBR, LDHA, LGALS4, LMAN1, LMCD1, LMNB1, LMO4, LNPK, LPP, LRRC20, LSM3, LSS, LYZ, MAOB, MAP3K20, MAP4, MAPK3, MARCKS, MBNL3, MBOAT2, MBTPS1, MDH1,
MEGF6, MGST2, MIPEP, MLEC, MLF1, MMAB, MME, MMUT, MNS1, MORF4L1, MPC2, MRPL24, MSI2, MSMO1, MVD, MXD4, MYH10, MYH9, MYLK, MYO1C, MYOM1, MYORG, NAALADL2, NBEA, NCAPD2,
NCAPG, NCMAP, NDRG2, NDUFB6, NEB, NEK2, NFIA, NIN, NIPAL3, NNT, NOSTRIN, NOTCH3, NSDHL, NT5DC2, NUCKS1, NUDT3, NUSAP1, NYNRIN, OBSL1, ODAM, ODF2, OLFM4, OXCT1, PAH, PAIP2B,
PALM3, PALMD, PAM, PARPBP, PBK, PBX1, PBXIP1, PCSK9, PCYOX1, PDE1C, PDGFD, PDK1, PDXK, PERP, PFKFB3, PGAP3, PGK1, PGRMC1, PIK3C2B, PIMREG, PLA2R1, PLBD1, PLCE1, PLEKHB1, PLK1,
PLS1, PMEPA1, PMVK, POLD2, PPARA, PPP1CB, PPP2R3A, PRC1, PRDX2, PRDX5, PRKACB, PRKAR2A, PRKDC, PROS1, PRR11, PRSS12, PRXL2A, PTPRF, PTPRS, PTPRU, PTTG1, PTTG1IP, PXMP4, RAB4A, RACGAP1,
RALBP1, RARRES1, RBL2, RCN2, REPS2, RERG, RNF128, RNF130, RNPEP, ROR1, ROS1, RPLP0, RPS25, RTN3, SAMD1, SAPCD2, SARAF, SC5D, SCCPDH, SCD, SCD5, SCP2, SDC1, SEMA3E, SEMA4G,
SEPHS1, SEPTIN2, SEPTIN9, SERINC5, SERPINA3, SERPINA4, SESN3, SFT2D2, SFXN3, SGO2, SH3BGRL2, SHMT1, SLC12A2, SLC16A7, SLC25A23, SLC25A40, SLC26A2, SLC30A9, SLC39A10, SLC3A1, SLC40A1, SLC44A4, SLC9D1, SNCA, SORBS2,
SORT1, SPA17, SPAG5, SPC25, SPDEF, SPINK1, SPNS2, SPOCK2, SPP1, SQLE, SRD5A3, SREBF2, SRI, SRP9, SSPN, ST6GAL1, STEAP4, STMN1, STRBP, SUMF1, SUN2, SWAP70, SYT12, SYT16, TAGLN2,
TBC1D5, TBL1XR1, TCN1, TCTN1, TEX15, TFRC, TGFBI, TIPE1, TLCD4, TLR5, TM4SF4, TM7SF2, TMA7, TMBIM6, TMEM181, TMEM213, TMEM230, TMEM41B, TMEM59, TMT1A, TNFRSF19, TNIK, TNNT1, TOP2A, TOP2B,
TPD52L1, TPM1, TPX2, TRAM1, TRAPPC6A, TRHDE, TRIM2, TRIQK, TSN, TSPAN6, TSPAN8, TTC3, TTC39C, TUBA1A, UGT2B7, UPK1B, UQCRH, UROD, USH1C, USP13, USP5, VANGL1, VAT1, VAV3, VILL,
VIM, VMA21, VPS35, VPS41, VTCN1, VWA2, XRCC5, YBX1

Study: GSE148729
